Organism: Homo sapiens
Source: miEAA, NPInter mature

microRNAs (3):
hsa-miR-31-5p hsa-miR-423-5p hsa-miR-491-3p

microRNA set: NONHSAG013283
